# Spondylarthropathy

Organism: Homo sapiens
Source: Enrichr library Rare Diseases GeneRIF ARCHS4 Predictions
Set type: genes associated with a disease
Resource: https://www.ncbi.nlm.nih.gov/gene/about-generif

Genes (200):
ABTB1, ACSL1, ADA2, ADAM8, ADCY7, ADGRE2, ADGRE5, ADORA2A, AKNA, ALOX5, AMPD3, AOAH, AP5B1, APBB1IP, APOBR, AQP9, ARAP1, ARHGAP25, ARHGAP27, ARHGAP30, ARHGAP4, ARHGAP45, ARHGAP9, ARRB2, BCL3,
C5AR1, CCDC88B, CCR1, CCR5, CD300LB, CD4, CD53, CD68, CDC42SE1, CEACAM3, CEBPB, CFP, CLEC4E, CLEC7A, CORO1A, CSF2RB, CSK, CTSS, CYBA, CYTH1, CYTH4, DHX58, DOCK2, DOK3, DPEP2,
EFHD2, EHBP1L1, EHD1, ELF4, ELL, EMILIN2, EVI2B, FCER1G, FCGRT, FGR, FMNL1, FPR1, FPR2, GBP2, GMIP, GNAI2, GPR84, GPSM3, GRK2, GRN, HCK, HCLS1, HELZ2, HK3, HLA-A,
HLA-B, HLA-C, HLA-E, IFNGR2, IL10RA, IL17RA, IL4R, IL6R, IRF1, IRF5, IRF9, ITGAM, ITGAX, LAPTM5, LCP1, LCP2, LGALS9, LILRA1, LILRA5, LILRA6, LILRB1, LILRB2, LILRB3, LITAF, LRRC25,
LSP1, LYN, MAN2B1, MGAT1, MOB3A, MPEG1, MX2, MYD88, MYO1F, MYO1G, MYO9B, NADK, NBEAL2, NCF1, NCF1B, NCF1C, NCF2, NCF4, NCKAP1L, NFAM1, NFKB1, NFKB2, NINJ1, NLRC5, NOD2,
OGFR, OSCAR, PARP10, PARVG, PIK3AP1, PIK3CD, PIK3R5, PILRA, PLBD1, PLCB2, PLEKHO1, PLEKHO2, PPM1M, PPP1R18, PRKCD, PSTPIP1, PTAFR, PTPN6, RAC2, RASSF5, RELB, RELT, RHOG, RIN3, RNF149,
RNF19B, RPS6KA1, SBNO2, SECTM1, SELPLG, SH3BP1, SHKBP1, SIGLEC14, SIGLEC5, SIGLEC9, SIPA1, SIRPA, SIRPB1, SIRPB2, SLC11A1, SLC15A3, SLC43A2, SMAP2, SPI1, SQOR, STAT6, STK40, STX11, STXBP2, TAP1,
TBXAS1, TCIRG1, TFEB, TGFB1, THEMIS2, TLR2, TLR8, TMEM127, TNFAIP2, TNFRSF14, TNFRSF1B, TNIP1, TRAF1, TREM1, TRIM25, TYMP, TYROBP, UNC93B1, VASP, VAV1, VSIR, WAS, WIPF1, ZC3H12A, ZDHHC18
